Relations of Homo sapiens CAMK4 in curated interaction databases, through Pathway Commons

CAMK4 interacts with AAK1 (IntAct/BioGRID) [PMID 32707033]; ABTB2 (IntAct/BioGRID) [PMID 32707033]; ANKRD28 (IntAct/BioGRID) [PMID 28514442, 33961781]; ANKRD52 (IntAct/BioGRID) [PMID 28514442]; ARF5 (BioGRID) [PMID 35844135]; ARHGEF7 (IntAct/BioGRID) [PMID 28514442, 33961781]; CABIN1 (BIND/BioGRID) [PMID 15902271]; CALM1 (DIP) [PMID 20668654]; CALM2 (IntAct/DIP) [PMID 20668654]; CALM3 (DIP) [PMID 20668654]; CAMKK1 (IntAct/BioGRID/HPRD) [PMID 9705275, 32707033]; CAMKK2 (IntAct/BioGRID/HPRD) [PMID 11395482, 32707033]; CARM1 (IntAct/BioGRID) [PMID 32707033]; CCT8L2 (BioGRID) [PMID 33961781]; CEP170 (IntAct/BioGRID) [PMID 32707033]; CKAP2 (IntAct/BioGRID) [PMID 32707033]; CNOT1 (IntAct/BioGRID) [PMID 32707033]; CREBBP (HPRD) [PMID 11970865]; CUL7 (BioGRID) [PMID 31343991]; CUL9 (BioGRID) [PMID 31343991]; DCAF6 (BioGRID) [PMID 36688959]; EEF1AKMT3 (BioGRID) [PMID 33961781]; FAM110C (IntAct/BioGRID) [PMID 32707033]; FRK (IntAct/BioGRID) [PMID 32707033]; GAPDH (HPRD) [PMID 15680915].
CAMK4 interacts with GIT1 (IntAct/BioGRID) [PMID 28514442, 32707033, 33961781]; GIT2 (IntAct/BioGRID) [PMID 28514442, 33961781]; GNB1 (IntAct/BioGRID) [PMID 32707033]; GYPA (BioGRID) [PMID 33961781]; HDAC4 (BioGRID/HPRD) [PMID 11470791]; HNRNPCL2 (BioGRID) [PMID 33961781]; HSP90AA1 (BioGRID) [PMID 22939624]; HSP90AB1 (IntAct) [PMID 22939624]; HSP90AB3P (IntAct/BioGRID) [PMID 32707033]; LGI1 (BioGRID) [PMID 33961781]; MCM3 (IntAct/BioGRID) [PMID 32707033]; MCM5 (IntAct/BioGRID) [PMID 32707033]; NAA40 (BioGRID) [PMID 33916271]; NEDD4 (BioGRID) [PMID 19953087]; NOS1 (HPRD) [PMID 10400690]; NOTCH1 (BioGRID) [PMID 23103515]; NUP153 (IntAct/BioGRID) [PMID 32707033]; PLEKHA4 (BioGRID) [PMID 31091453]; PLPP1 (HPRD) [PMID 10681496]; PPP6R2 (IntAct/BioGRID) [PMID 28514442, 33961781]; PSMG1 (IntAct/BioGRID) [PMID 32707033]; RACK1 (IntAct/BioGRID) [PMID 32707033]; RBPJ (BioGRID) [PMID 23103515]; RELA (HPRD) [PMID 11274168]; RIPK2 (IntAct/BioGRID) [PMID 32707033].
CAMK4 interacts with SAR1B (BioGRID) [PMID 35844135]; SLK (IntAct/BioGRID) [PMID 32707033]; SNRPC (IntAct/BioGRID) [PMID 32707033]; STK10 (IntAct/BioGRID) [PMID 32707033]; STRN3 (HPRD) [PMID 10681496]; TRIM17 (BioGRID) [PMID 33961781]; TRIM67 (BioGRID) [PMID 36215168]; UBR5 (IntAct/BioGRID) [PMID 32707033]; UBXN6 (BioGRID) [PMID 33961781].